# Fibroblast growth factor-1

Organism: Homo sapiens
Source: NetPath, ConsensusPathDB

Genes (74):
- SOS1 (SOS Ras/Rac guanine nucleotide exchange factor 1)
- RAN (RAN, member RAS oncogene family)
- CSNK2A3 (casein kinase 2 alpha 3)
- ITGB3 (integrin subunit beta 3)
- MAPK1 (mitogen-activated protein kinase 1)
- PDLIM3 (PDZ and LIM domain 3)
- CSNK2B (casein kinase 2 beta)
- PRKCSH (PRKCSH beta subunit of glucosidase II)
- SRC (SRC proto-oncogene, non-receptor tyrosine kinase)
- LRRC59 (leucine rich repeat containing 59)
- PTPN18 (protein tyrosine phosphatase non-receptor type 18)
- AP2B1 (adaptor related protein complex 2 subunit beta 1)
- CLINT1 (clathrin interactor 1)
- NFKB1 (nuclear factor kappa B subunit 1)
- CDH1 (cadherin 1)
- FGFR1 (fibroblast growth factor receptor 1)
- FLOT2 (flotillin 2)
- MUC1 (mucin 1, cell surface associated)
- MAP2K2 (mitogen-activated protein kinase kinase 2)
- PTTG1IP (PTTG1 interacting protein)
- MAPK9 (mitogen-activated protein kinase 9)
- DOK2 (docking protein 2)
- PLCG1 (phospholipase C gamma 1)
- SLAMF7 (SLAM family member 7)
- MAPK14 (mitogen-activated protein kinase 14)
- APP (amyloid beta precursor protein)
- STAM2 (signal transducing adaptor molecule 2)
- TFRC (transferrin receptor)
- RPS6KB1 (ribosomal protein S6 kinase B1)
- CTTN (cortactin)
- TNS3 (tensin 3)
- DLG3 (discs large MAGUK scaffold protein 3)
- RAB11A (RAB11A, member RAS oncogene family)
- SCAMP1 (secretory carrier membrane protein 1)
- GRB2 (growth factor receptor bound protein 2)
- RPS6KA1 (ribosomal protein S6 kinase A1)
- SLC38A5 (solute carrier family 38 member 5)
- SHC1 (SHC adaptor protein 1)
- FGFR2 (fibroblast growth factor receptor 2)
- STAT3 (signal transducer and activator of transcription 3)
- AP1B1 (adaptor related protein complex 1 subunit beta 1)
- MAPK3 (mitogen-activated protein kinase 3)
- MAPK8 (mitogen-activated protein kinase 8)
- AKT1 (AKT serine/threonine kinase 1)
- PRKCD (protein kinase C delta)
- PKP4 (plakophilin 4)
- SDC1 (syndecan 1)
- TMEM63B (transmembrane protein 63B)
- MAPK7 (mitogen-activated protein kinase 7)
- ITGAV (integrin subunit alpha V)
- CTNNB1 (catenin beta 1)
- SPHK1 (sphingosine kinase 1)
- GAB1 (GRB2 associated binding protein 1)
- CSNK2A1 (casein kinase 2 alpha 1)
- SLC7A6 (solute carrier family 7 member 6)
- INPPL1 (inositol polyphosphate phosphatase like 1)
- SCAMP3 (secretory carrier membrane protein 3)
- MAP2K1 (mitogen-activated protein kinase kinase 1)
- HSP90AA1 (heat shock protein 90 alpha family class A member 1)
- FGFR4 (fibroblast growth factor receptor 4)
- FIBP (FGF1 intracellular binding protein)
- CDV3 (CDV3 homolog)
- LAMTOR1 (late endosomal/lysosomal adaptor, MAPK and MTOR activator 1)
- PTK2 (protein tyrosine kinase 2)
- PIN4 (peptidylprolyl cis/trans isomerase, NIMA-interacting 4)
- FGF1 (fibroblast growth factor 1)
- MAPKAPK2 (MAPK activated protein kinase 2)
- TOM1L2 (target of myb1 like 2 membrane trafficking protein)
- XPO1 (exportin 1)
- FGFR3 (fibroblast growth factor receptor 3)
- HGS (hepatocyte growth factor-regulated tyrosine kinase substrate)
- RPS6KA3 (ribosomal protein S6 kinase A3)
- FRS2 (fibroblast growth factor receptor substrate 2)
- TPCN1 (two pore segment channel 1)
